Gene set: Lysosome (GO:0005764)
Species: Homo sapiens
Database: Enrichr library GO Cellular Component 2026
Set type: genes annotated to a Gene Ontology cellular component
Resource: http://www.geneontology.org/

Genes (578):
IFI30, ABCA5, PLEKHF1, SIDT2, SLC35F6, TYR, GPLD1, SPPL2C, HCK, SNAP29, CD34, GDAP2, SRGN, HLA-DRB1, DEPDC5, DRAM1, TMEM63A, BBC3, SLC44A2, AP1G1, IDS, KCNE1, NEU4, OCIAD1, MFSD12,
SLC29A3, CTSL, ATP11A, DEPTOR, NCAN, CRHBP, ATP6V1F, RNASET2, SYT11, NAAA, HLA-F, LAMP2, GPC3, MON2, RAP2A, SCARB1, NEU1, TRPV3, ACAN, NAPSA, HLA-DOB, SLC30A10, ATP6V0E1, TFRC, ATP6V1C2,
VPS41, GPR155, SDC4, SDC3, SLC11A2, LGMN, GOPC, ARF5, HLA-DQB2, SLC36A1, TMEM63C, MINAR2, SFTPD, EPG5, TPP1, CTSB, USP5, CLCN3, ABHD6, DPP4, STX4, CLN3, IFITM1, VPS13C, SLC37A3,
ASAH1, MFSD1, USP4, GRIN2B, HLA-DQA2, CTSF, TOM1L1, SNCA, HLA-DQA1, RAB5C, AP2M1, GPC5, ITM2C, AP5M1, CTSK, EPDR1, TMEM59, PRELP, RAB14, GLA, SPAAR, CREG1, NAPG, CHMP2A, NPRL3,
SNAP47, PIP4P1, PRF1, GFAP, MEAK7, CFTR, PDE1C, TLR9, RRAGC, CD63, LAMTOR5, SLC2A13, CLN5, KERA, SLC30A2, WDR45B, LAPTM5, ATP6V0C, FNIP1, LMBRD1, SLC17A5, BCAN, ANPEP, FFAR4, GPC1,
ATP13A2, PLD1, ARF6, SPPL2A, GPR137B, TINAG, RNF13, ARF1, RAB12, ATP6V0E2, PPT2, LRP2, GNB1, HPSE, TXNDC5, GNB4, KCNE2, CHMP3, ACP2, LAMTOR4, ATP11C, SLC49A4, NCSTN, CHMP2B, GLB1,
WDR59, GYG1, GNAI3, RASEF, AGA, HYAL4, RAMP2, SMPD1, VTI1B, VAMP8, DAGLB, SLC48A1, UBA1, UNC13D, FYCO1, VOPP1, HSPA8, CHMP4C, SLC66A1, STXBP2, CXCR4, COL6A1, LAMP5, SPPL2B, MYO7A,
SLC2A6, UBA52, ABCD1, ATP6V1D, GGA3, KCNK6, SDC2, GUSB, BCL10, ZFYVE26, HLA-DRB4, TMEM9, ARSG, ARSK, RRAGD, PPT1, TMEM9B, TMEM175, KICS2, NEU2, MTOR, WDR11, LRP1, SLC38A7, RMC1,
SRC, ADA, DNAJC13, MAN2B1, SLC30A3, ACP3, CDH1, B2M, CLTA, RAB7A, SESN2, ADRB2, CHMP1A, CST7, TMEM163, TASL, MYO5A, GNS, TBC1D7, GAA, CHMP7, CSF3, ATP6V1E1, CHMP6, SLC15A4,
PSAP, VASN, AP5B1, PLD4, LAMTOR2, HLA-DMA, SNX14, PIP4P2, SORT1, TFEB, ARL8A, AP5Z1, RAB27A, LAMTOR3, RNF183, LNPEP, NAGLU, SAR1B, VAMP4, MARCHF8, SPAG9, IRGM, VPS39, MITF, USP6,
RHEB, DTX3L, ARL8B, VPS16, ARSB, SGSH, TMEM150C, PLBD1, PLEKHM2, AHNAK, VLDLR, ATRAID, OSBPL10, CALCRL, WDR41, PRSS16, VPS4A, WDR81, STARD3, TECPR1, AP1S1, GNAQ, GPR143, VPS13A, CUBN,
SLC31A2, NEU3, STX7, HGSNAT, SLC12A4, HYAL3, FUCA2, VPS11, LUM, AGRN, HLA-DMB, CSF3R, FLOT1, TRIM23, ECE1, SLC30A4, HLA-DPA1, ATP6AP1, VMA21, CHMP1B, PI4K2A, IFITM2, GLMP, RAMP3, RNF167,
FUCA1, CLCN5, HLA-DRB5, RAB44, STARD3NL, CXCR2, ATP6V0A4, AP1S3, TMEM97, CTSW, KLHL22, LITAF, TCN2, HEXB, CTSZ, DCN, HLA-DQB1, LAPTM4B, UBXN6, HPS6, AP1B1, CD164, VPS33B, TM4SF5, VCAN,
MFHAS1, TINAGL1, PLA2G15, RAB38, RNF152, ATP1A1, LAMTOR1, TMEM106B, MLC1, AP5S1, VPS33A, SEH1L, AP3M1, TMEM192, RAB9A, LAMP3, SAR1A, CTSV, RDH14, TMEM79, CTSC, SERPINB13, ABCB9, AP3D1, CLCN4,
FCMR, PLAAT3, MANBA, FLCN, IFITM3, VPS36, SLC7A14, FMOD, SLC7A11, SYT7, SPG11, ATP6V0D1, GALC, LRRK2, SLC38A9, ABCC10, HLA-DPB1, SLC39A8, IDUA, MFSD8, SEC13, ATP6V1C1, SDC1, CLCN7, RAB7B,
GALNS, ANXA6, TMBIM1, LAPTM4A, OGN, ATP6V1G1, OCIAD2, CHMP5, LRRC8A, RILP, DPP7, RNF19B, PRKCD, SLC15A3, UNC93B1, ATP1B1, LYN, GPC4, CTSD, UVRAG, MARCHF3, HLA-DRB3, RRAGA, TRPM2, SCARB2,
PLA2G4E, ATP6V1H, RRAGB, SNX6, TLR7, GM2A, NKG7, ATP6V1A, AKR1B10, VAMP7, GRN, HEXA, LIPA, MYL11, CPQ, GNLY, DRAM2, PCYOX1, ATP10B, AP1M1, ATP6V0A2, RAB39A, ARSA, GNB2, CTSH,
VPS35, ABCD4, OSBPL9, SLC45A1, HSPG2, OSBPL11, ATP6V0B, BACE1, MFSD2A, ENPEP, TSC2, CD1D, HPS1, SLC2A8, WDR24, CTBS, BLOC1S1, GPC6, CTSS, LRRC8E, TM6SF1, MCOLN2, GNA11, RICTOR, CHMP4B,
C9orf72, SLC17A9, LARS1, NPC2, ANKFY1, PLD3, ARRB1, RPS6KC1, CSPG4, TMEM25, ATP6V0A1, PRCP, IRGQ, STS, SNX1, RFFL, TIAL1, KPTN, MIOS, TMEM63B, MAN2B2, CD68, HYAL2, ACP4, MROH1,
ENPP1, TPCN1, GZMB, MARCHF1, MAPKAP1, TLR3, NPRL2, TFE3, CLCN6, DNASE2, PLAAT1, AP1M2, ELAPOR1, LDLR, SZT2, STX17, MYO6, HSP90AA1, SPNS1, STK11IP, RNASEK, RAB2A, HLA-DRA, CSPG5, SLC39A14,
OMD, MCOLN1, ACE, GC, GPR137, CTSO, MCOLN3, APP, ATP6V0D2, HPS4, RUFY4, DOP1A, USE1, SLC26A11, SLC11A1, CTNS, CTSG, TMEM44, LYST, TCIRG1, TPCN2, KCNQ1, ITFG2, GPC2, CD74,
PSEN2, ANKRD27, LAMP1, ANXA2, CYB561A3, DNAJC5, RAB9B, GNAI1, CP, EGF, AP3B1, AP1S2, HYAL1, NSF, CHID1, GBA1, PCSK9, PGAP6, SEC22B, OCA2, APOB, PLEKHM1, RUFY3, TSC1, CTSA,
OSTM1, MPO, TMEM165, GPR137C, NPC1, ABCB6, ATP6AP2, SNRNP70, PIP4K2A, VPS26A, ABCA2, PRMT1, SPHK2, HLA-DOA, RB1CC1, P2RX4, ATP6V1B2, SIDT1, BGN, CBLIF, ATXN3, SLC46A3, RPTOR, OCLN, DAB2,
VPS18, CLTC, CHMP4A
